Organism: Homo sapiens
Source: Enrichr library lncHUB lncRNA Co-Expression
Set type: genes whose expression correlates most with the named gene across public RNA-seq samples
Resource: https://amp.pharm.mssm.edu/lnchub/

Genes (100):
MYL1, SRL, ACTN3, MYH2, FITM1, PRSS56, CAVIN4, DUSP13B, FBXO40, TNNC1, APOBEC2, RPL3L, NEB, ATP2A1, MYOM1, ANKRD23, MYOZ1, CSRP3, KBTBD13, AMPD1, FGF20, TRDN, HRC, PGAM2, TMEM182,
C10orf71, ART1, FSD2, XIRP1, AGBL1, MYOM2, DLX3, SMCO1, OTOP1, SGCG, CYP11B2, SH3BGR, LDB3, LMOD2, MYADML2, MYLK2, GYG1, ANKRD39, ASB12, SMPX, STAC3, CMYA5, KCNA7, FBP2, MYBPC1,
MYO18B, PPP1R3A, CALML6, TMOD4, TTN, MYL3, LRRC30, STRIT1, LMOD3, ACTA1, MYOT, ACTN2, ENTPD8, MYH6, UCP3, FEM1A, MYH7, FGF6, TNNI1, GML, TCAP, MYH13, KLHL41, ABRA, XIRP2,
ASB15, SLN, ASCL5, MYF6, KLHL40, MYOZ2, TNNT1, MYPN, CKM, TXLNB, MYOZ3, SMTNL1, METTL21C, ANKFN1, CA3, COX6A2, NRAP, CACNA1S, YIPF7, DUSP29, MYL2, CASQ1, TNNI2, DHRS7C, MB

Set: LINC02502
